l-serine metabolic process
Homo sapiens, Harmonizome dataset GO Biological Process Annotations 2015

The chemical reactions and pathways involving L-serine, the L-enantiomer of serine, i.e. (2S)-2-amino-3-hydroxypropanoic acid. (Gene Ontology, GO_0006563)

Link: http://amigo.geneontology.org/amigo/term/GO:0006563
Set type: biological process

Genes (8):
PHGDH, PSAT1, PSPH, SDS, SDSL, SHMT1, SHMT2, SRR
